CAF-1 complex
Aspergillus nidulans FGSC A4, Gene Ontology annotations

A conserved heterotrimeric protein complex that promotes histone H3 and H4 deposition onto newly synthesized DNA during replication or DNA repair; specifically facilitates replication-dependent nucleosome assembly with the major histone H3 (H3.1). In many species the CAF-1 subunits are designated p150, p60, and p48.

Identifier: GO:0033186
Synonyms: chromatin assembly factor 1 complex
Parent terms: is a protein-containing complex
Aspect: cellular component
Evidence codes: IBA biological aspect of ancestor

Genes annotated directly (2):
- ANIA_03785 (putative chromatin assembly factor 1 subunit B): part of, IBA
- ANIA_08236 (putative chromatin assembly factor 1 subunit A): part of, IBA
